# pentosuria

Organism: Danio rerio
Source: Alliance of Genome Resources disease annotations
Evidence codes: IEA electronic annotation

An amino acid metabolic disorder characterized by excretion of excess pentose L-xylulose (1-4 g/day) in the urine that has material basis in homozygous or compound heterozygous mutation in DCXR on 17q25.3.

Associated genes (1):
- dcxr (dicarbonyl and L-xylulose reductase): implicated via orthology, IEA based on DCXR (Hsa)

Identifier: DOID:0111258
Synonyms: essential pentosuria; L-Xylulose reductase deficiency; L-Xylulosuria; PNTSU; xylitol dehydrogenase deficiency
Parent terms: is a autosomal recessive disease; is a carbohydrate metabolic disorder; is a amino acid metabolic disorder
